# M.drpa male

Organism: Caenorhabditis elegans
Source: WormBase anatomy annotations

post-embryonic cell of the pedigree M.drpa, in male animals.

Genes expressed here (1):
- hlh-8 (Twist-related protein): WBPaper00003174

Identifier: WBbt:0007825
Parent terms: is a male-specific; is a post-embryonic cell
